GO term: regulation of cholesterol efflux
Species: Sus scrofa
Database: Gene Ontology annotations
Description: Any process that modulates the frequency, rate or extent of cholesterol efflux. Cholesterol efflux is the directed movement of cholesterol, cholest-5-en-3-beta-ol, out of a cell or organelle.
Identifier: GO:0010874
Parent terms: is a regulation of cholesterol transport
Regulates: regulates cholesterol efflux
Child terms with annotated genes: positive regulation of cholesterol efflux (16); negative regulation of cholesterol efflux (3)
Aspect: biological process
Evidence codes: IBA biological aspect of ancestor; IEA electronic annotation; ISS sequence or structural similarity

Genes annotated directly (5):
- ABCA5 (ATP binding cassette subfamily A member 5): involved in, IEA
- ABCA8 (ATP binding cassette subfamily A member 8): involved in, IEA
- NAXE (NAD(P)HX epimerase): involved in, IEA; ISS
- TTC39B (tetratricopeptide repeat domain 39B): involved in, IBA; IEA
- TTC39D (tetratricopeptide repeat domain 39D): involved in, IBA

Further genes annotated to more specific terms (18):
- ABCA1 (ATP binding cassette subfamily A member 1)
- ABCA12 (ATP binding cassette subfamily A member 12)
- ABCA3 (ATP binding cassette subfamily A member 3)
- ABCG4 (ATP binding cassette subfamily G member 4)
- ADIPOQ (adiponectin, C1Q and collagen domain containing)
- APOA1 (apolipoprotein A1)
- APOE (apolipoprotein E)
- CES1 (carboxylesterase 1)
- EEPD1 (endonuclease/exonuclease/phosphatase family domain containing 1)
- EGF (epidermal growth factor)
- GPS2 (G protein pathway suppressor 2)
- MAPK3 (mitogen-activated protein kinase 3)
- NR1H2 (nuclear receptor subfamily 1 group H member 2)
- NR1H3 (nuclear receptor subfamily 1 group H member 3)
- PON1 (paraoxonase 1)
- PPARG (peroxisome proliferator activated receptor gamma)
- SHH (sonic hedgehog signaling molecule)
- TREM2 (triggering receptor expressed on myeloid cells 2)
